Organism: Homo sapiens
Source: Enrichr library DisGeNET
Set type: genes associated with a disease
Resource: https://www.disgenet.org

Genes (9):
CD63, CYP3A4, EEF1A2, LDLR, LPA, PLA2G7, PON1, SELP, THPO

Gene set: Primary hypercholesterolemia
